Relations of Homo sapiens NHS in curated interaction databases, through Pathway Commons

NHS interacts with ABI1 (IntAct/BioGRID) [PMID 26496610]; ABI2 (BioGRID) [PMID 33961781]; BAG6 (IntAct/BioGRID) [PMID 26496610]; BRK1 (BioGRID) [PMID 33961781]; CDH1 (BioGRID) [PMID 25468996]; CENPU (IntAct/BioGRID) [PMID 26496610]; CFTR (BioGRID) [PMID 14595111]; CTNNA1 (BioGRID) [PMID 34079125]; CTNNB1 (BioGRID) [PMID 34079125]; DDX39A (BioGRID) [PMID 32393512]; GSK3A (BioGRID) [PMID 36779422]; GSK3B (BioGRID) [PMID 36779422]; HNRNPD (IntAct/BioGRID) [PMID 26496610]; HNRNPH1 (BioGRID) [PMID 26760575]; KIF5B (IntAct/BioGRID) [PMID 26496610]; KIFC3 (IntAct/BioGRID) [PMID 26496610]; KXD1 (BioGRID) [PMID 33961781]; NCK2 (BioGRID) [PMID 33961781]; NCKAP1 (BioGRID) [PMID 33961781, 35271311]; NDC80 (BioGRID) [PMID 34079125]; NHSL3 (BioGRID) [PMID 33961781]; NPRL2 (BioGRID) [PMID 27684187]; OCLN (BioGRID) [PMID 34079125]; PTPRU (IntAct/BioGRID) [PMID 27880917]; RAC1 (BioGRID) [PMID 31871319].
NHS interacts with RAC2 (BioGRID) [PMID 31871319]; RAC3 (BioGRID) [PMID 31871319]; RHOA (BioGRID) [PMID 31871319]; RNF138 (BioGRID) [PMID 27684187]; RNF43 (BioGRID) [PMID 34702444]; RPN1 (BioGRID) [PMID 10588643]; SFN (IntAct/BioGRID) [PMID 36931259]; SGTB (IntAct/BioGRID) [PMID 26496610]; SORT1 (IntAct/BioGRID) [PMID 26496610]; SYNCRIP (IntAct/BioGRID) [PMID 26496610]; USP43 (IntAct/BioGRID) [PMID 26496610]; VASP (BioGRID) [PMID 34079125]; VIRMA (BioGRID) [PMID 29507755]; YWHAB (IntAct/BioGRID) [PMID 36931259]; YWHAE (IntAct/BioGRID) [PMID 36931259]; YWHAG (IntAct/BioGRID) [PMID 36931259]; YWHAH (IntAct/BioGRID) [PMID 26496610, 36931259]; YWHAQ (IntAct/BioGRID) [PMID 36931259]; YWHAZ (IntAct/BioGRID) [PMID 36931259].